cadmium ion transmembrane transport
Arabidopsis thaliana, Gene Ontology annotations

A process in which a cadmium ion is transported from one side of a membrane to the other by means of some agent such as a transporter or pore.

Identifier: GO:0070574
Synonyms: cadmium ion membrane transport; transmembrane cadmium transport
Parent terms: is a cadmium ion transport; is a monoatomic cation transmembrane transport
Aspect: biological process
Evidence codes: IDA direct assay; IEA electronic annotation

Genes annotated directly (2):
- NRAMP1 (natural resistance-associated macrophage protein 1): involved in, IDA PMID:10781110
- NRAMP6 (NRAMP metal ion transporter 6): involved in, IDA PMID:19545236

Genes annotated directly: involved in, IEA (6):
- AT1G02260 (Divalent ion symporter)
- HMA1 (heavy metal atpase 1)
- HMA2 (heavy metal atpase 2)
- HMA4 (heavy metal atpase 4)
- IRT1 (iron-regulated transporter 1)
- PEN3
